Disease: neurodevelopmental disorder with poor growth, seizures, and brain abnormalities
Species: Rattus norvegicus
Database: Rat Genome Database disease ontology annotations
Description: An autosomal recessive intellectual developmental disorder characterized by poor overall growth with short stature and microcephaly, motor and speech delay, and mild-to-severely impaired intellectual development that has material basis in homozygous or compound heterozygous mutation in the SPOUT1 gene on chromosome 9q34.
Identifier: DOID:0070814
Synonyms: NEDGSB; SPOUT1-related disorder
Parent terms: is a autosomal recessive intellectual developmental disorder
Evidence codes: ISO sequence orthology

Genes annotated directly (1):
- Spout1 (SPOUT domain containing methyltransferase 1): ISO from OMIM
